Organism: Mus musculus
Source: MSigDB 2026.2.Mm, Mammalian Phenotype Ontology

Members (232):
Nrk, Txnrd1, Slc38a4, Mapk14, Ascl2, Timmdc1, Osbp, Sqle, Fhip1a, Dennd4c, Sp3, Txn1, Hgf, Pgap2, Washc2, Elavl1, Gjb5, Alg3, Ets2, Socs3, Zmym2, Mecr, Cul7, Mdfi, Ttpa,
Arid1a, Elf5, Dnmt3l, Fbxo5, Rptor, Egln1, C3, Vhl, Exoc3l4, Fen1, Cdk7, Cdh1, Nipbl, Dusp9, Hand1, Tfap2c, Dhodh, Pigl, Rybp, Braf, Il11ra1, Cert1, Rad23b, Coq4, Fbxw8,
Asb4, Stt3b, Dpm1, Plac1, Ptp4a2, Kdm6a, Setd5, Esx1, Bap1, Bmp5, Kansl3, Apela, Nup93, Mfn2, Denr, Prdm1, Smg1, Snx13, Pgm1, Spty2d1, Itgav, Pdgfrb, Comt, Kctd5, Thbd,
Senp2, Rtel1, Dhx35, Lonp1, Slc30a9, Tgds, Gtpbp3, Alkbh1, Tln1, Itgb1, Synb, Taf10, Ssb, Brca1, Ldoc1, Ndufb8, Vps4b, Adam17, Psph, Ern1, Rtl1, Syde1, Nrbp1, Arpc1a, Commd10,
Cdkn1c, Naa10, Zpr1, Pmm2, Chp1, Zfat, Arnt, Peg10, Eif3h, Dnajc8, Chm, Csnk2b, Stk11, Gab3, Nhlrc2, Ehmt2, Cops2, Pcgf6, Ncoa6, Tfdp1, Bcl9l, Pdgfra, Met, Pold1, Armh3,
Ddx3x, Itgb7, Nek9, Lama5, Vps33b, Pnpla6, Gcn1, Raf1, Mga, Map2k1, Dlk1, Gmeb2, Tead4, Gm20517, Smchd1, Dnm1l, Ppox, Birc6, Gab1, Rprd2, Prl4a1, Csf2, Spint1, Cdx2, Ccdc134,
L3mbtl2, Csde1, Gcm1, Myh9, Mtor, Supt3, G6pdx, Zfp36l1, Trrap, Ddx42, Hsp90ab1, Crls1, Phlda2, Fgfr2, H13, Rad54l2, Jup, Fzr1, Bltp2, Aurkb, Eomes, Gt(ROSA)26Sor, Adgrg6, Pitrm1, Rbpj,
Usb1, Myc, Pdcd7, Numb, Nadk2, Birc5, Itgb3, Syna, Rab21, Traf7, Dlx3, Erf, Pdgfb, Egfr, Wrap53, Cul3, Prl7d1, Recql4, Nubpl, Akt1, Ehbp1, Foxd3, Pparg, Znhit1, Esrrb,
Cdk12, Got2, Hsd17b2, Hsf1, Krt8, Vps53, Elp1, Noa1, Enpp2, Gpatch1, Epcam, Hdac8, Exosc2, Sall4, Mpi, Cited1, Trub2, Gjb3, Frs2, Med23, Mapk1, Prl8a2, Sox2, Tlk2, Baiap2,
Med1, Virma, Chtop, Urm1, Eny2, Pbrm1, Nodal

Gene set: MP_ABNORMAL_TROPHOBLAST_LAYER_MORPHOLOGY
any structural anomaly of the mesectodermal cell layer arising from the trophectoderm that erodes the uterine mucosa and contributes to the formation of the placenta
Exact source: MP:0005031
